Organism: Canis lupus familiaris
Source: Gene Ontology annotations
Aspect: molecular function
Evidence codes: IBA biological aspect of ancestor; IEA electronic annotation

Genes annotated directly: enables, IEA (4):
- KCNH2 (potassium voltage-gated channel subfamily H member 2)
- SCN2B (sodium voltage-gated channel beta subunit 2)
- KCNQ1 (potassium voltage-gated channel subfamily Q member 1)
- KCNJ8 (potassium inwardly rectifying channel subfamily J member 8)

Genes annotated directly: contributes to, IBA | enables, IEA (5):
A0A8I3P4I4, A0A8I3PYI8, KCNE2, KCNE3, KCNE5

GO term: voltage-gated potassium channel activity involved in ventricular cardiac muscle cell action potential repolarization
Enables the transmembrane transfer of a potassium ion by a voltage-gated channel through the plasma membrane of a ventricular cardiomyocyte contributing to the repolarization phase of an action potential. A voltage-gated channel is a channel whose open state is dependent on the voltage across the membrane in which it is embedded.
Identifier: GO:1902282
Synonyms: voltage-dependent potassium channel activity involved in ventricular cardiac muscle cell action potential; voltage-gated potassium ion channel activity involved in ventricular cardiac muscle cell action potential; voltage-sensitive potassium channel involved in ventricular cardiac muscle cell action potential
Parent terms: is a voltage-gated potassium channel activity involved in cardiac muscle cell action potential repolarization
